Organism: Danio rerio
Source: Gene Ontology annotations
Aspect: biological process
Evidence codes: IDA direct assay; IEA electronic annotation

Genes annotated directly (1):
- slc15a1a (solute carrier family 15 member 1a): acts upstream of or within, IDA PMID:31890051

Genes annotated directly: involved in, IEA (4):
abcb9, tap2a, tap2t, tap1

Further genes annotated to more specific terms (14):
ptprn2, slc25a40, ptprnb, slc15a4, slc15a1b, vip, hnf1ba, slc25a39, slc15a2, mfsd1, abcb10, ptprna, park7, hnf1bb

GO term: peptide transport
The directed movement of peptides, compounds of two or more amino acids where the alpha carboxyl group of one is bound to the alpha amino group of another, into, out of or within a cell, or between cells, by means of some agent such as a transporter or pore.
Identifier: GO:0015833
Parent terms: is a transport
Child terms with annotated genes: peptide secretion (7); oligopeptide transport (9); dipeptide transmembrane transport from lysosomal lumen to cytosol (1)
